Organism: Mus musculus
Source: miEAA, GO Annotations indirect mature

microRNAs (19):
mmu-miR-706, mmu-miR-139-5p, mmu-miR-1912-3p, mmu-miR-694, mmu-miR-669e-5p, mmu-miR-1199-5p, mmu-miR-709, mmu-miR-363-5p, mmu-miR-5135, mmu-miR-3089-5p, mmu-miR-339-5p, mmu-miR-298-5p, mmu-miR-431-5p, mmu-miR-876-5p, mmu-miR-10a-5p, mmu-miR-665-3p, mmu-miR-1194, mmu-miR-1195, mmu-miR-10b-5p

microRNA set: gamma-tubulin ring complex (GO:0000931)
